Organism: Mus musculus
Source: Gene Ontology annotations
Aspect: molecular function
Evidence codes: IEA electronic annotation; IMP mutant phenotype; ISO sequence orthology; ISS sequence or structural similarity

Genes annotated directly (1):
- Abca4 (ATP-binding cassette, sub-family A member 4): enables, IMP PMID:10412977; IMP PMID:10852960; IMP PMID:22735453; ISS; 2 more

GO term: N-retinylidene-phosphatidylethanolamine flippase activity
Catalysis of the movement of N-retinylidene-N-retinylphosphatidylethanolamine from the exoplasmic to the cytosolic leaflet of a membrane, using energy from the hydrolysis of ATP.
Identifier: GO:0140347
Synonyms: N-retinylidene-phosphatidylethanolamine flippase activity (exoplasmic to cytosolic leaflet)
Parent terms: is a flippase activity
